Organism: Homo sapiens
Source: Rat Genome Database disease ontology annotations
Evidence codes: IAGP association of genotype and phenotype

Genes annotated directly (1):
- FZD5 (frizzled class receptor 5): IAGP from ClinVar; IAGP from OMIM; IAGP from ClinVar PMID:25741868; 1 more

Disease: Microphthalmia/Coloboma 11
A disease characterized by ocular coloboma and related phenotypes such as inferior chorioretinal hypoplasia and/or optic disc hypoplasia, with occasional microphthalmia or high myopia. Caused by heterozygous mutation in the FZD5 gene on chromosome 2q33.
Identifier: DOID:9008792
Synonyms: FZD5-RELATED CONDITION; MCOPCB11
Parent terms: is a Isolated Microphthalmia with Coloboma
